Organism: Escherichia coli K-12
Source: Gene Ontology annotations
Aspect: biological process
Evidence codes: IEA electronic annotation

Genes annotated directly (1):
- hemE (uroporphyrinogen decarboxylase): involved in, IEA

Further genes annotated to more specific terms (19):
- cyoE (heme O synthase)
- cysG (siroheme synthase)
- fdnG (formate dehydrogenase N subunit alpha)
- fdnH (formate dehydrogenase N subunit beta)
- fdnI (formate dehydrogenase N subunit gamma)
- fdoG (formate dehydrogenase O subunit alpha)
- fdoH (formate dehydrogenase O subunit beta)
- fdoI (formate dehydrogenase O subunit gamma)
- fpr (flavodoxin/ferredoxin-NADP(+) reductase)
- hemB (porphobilinogen synthase)
- hemC (hydroxymethylbilane synthase)
- hemD (uroporphyrinogen-III synthase)
- hemF (coproporphyrinogen III oxidase)
- hemG (protoporphyrinogen oxidase)
- hemH (ferrochelatase)
- hemN (coproporphyrinogen III dehydrogenase)
- hemW (heme chaperone HemW)
- hemY (protein HemY)
- yfdG (putative bactoprenol-linked glucose translocase)

GO term: porphyrin-containing compound metabolic process
The chemical reactions and pathways involving any member of a large group of derivatives or analogs of porphyrin. Porphyrins consists of a ring of four pyrrole nuclei linked each to the next at their alpha positions through a methine group.
Identifier: GO:0006778
Parent terms: is a tetrapyrrole metabolic process
Child terms with annotated genes: porphyrin-containing compound biosynthetic process (12); porphyrin-containing compound catabolic process (7); heme metabolic process (17); uroporphyrinogen III metabolic process (2)
